Organism: Mus musculus
Source: Gene Ontology annotations
Aspect: biological process
Evidence codes: IBA biological aspect of ancestor; IDA direct assay; IEA electronic annotation; IGI genetic interaction; IMP mutant phenotype; ISO sequence orthology; ISS sequence or structural similarity; NAS non-traceable author statement

Genes annotated directly (27):
- Btk (Bruton agammaglobulinemia tyrosine kinase): involved in, ISO; IEA
- Cd27 (CD27 antigen): involved in, NAS PMID:9692890
- Cd37 (CD37 antigen): acts upstream of or within, IMP (positively regulates immunoglobulin production) PMID:10891477
- Cd86 (CD86 antigen): involved in, IDA PMID:23241883
- Clcf1 (cardiotrophin-like cytokine factor 1): involved in, IDA PMID:12023368
- Dnajb9 (DnaJ heat shock protein family (Hsp40) member B9): involved in, IMP PMID:25222125
- Foxp1 (forkhead box P1): acts upstream of or within, IMP PMID:16819554
- Hpx (hemopexin): acts upstream of or within, IMP PMID:18641331
- Il10 (interleukin 10): acts upstream of, ISO
- Il13 (interleukin 13): acts upstream of or within, IGI with Il4 PMID:15944273; IMP PMID:15944273 | involved in, IBA; ISO
- Il2 (interleukin 2): acts upstream of, ISO | acts upstream of or within, IMP PMID:1830926
- Il21 (interleukin 21): involved in, IMP PMID:23045607
- Il33 (interleukin 33): involved in, IGI with Apoe PMID:18268038
- Il4 (interleukin 4): acts upstream of or within, IGI with Il13 PMID:15944273; IMP PMID:15944273
- Il4ra (interleukin 4 receptor, alpha): acts upstream of or within, IMP PMID:15944273
- Il5 (interleukin 5): involved in, IGI with Il33 PMID:18268038
- Il6 (interleukin 6): involved in, IMP PMID:23045607; ISO
- Mzb1 (marginal zone B and B1 cell-specific protein 1): involved in, IMP PMID:19805154; IMP PMID:19805157; IBA
- Phb1 (prohibitin 1): involved in, IDA PMID:23241883; IEA
- Phb2 (prohibitin 2): involved in, IDA PMID:23241883; IEA
- Rbp4 (retinol binding protein 4, plasma): involved in, IDA PMID:10944490
- Sash3 (SAM and SH3 domain containing 3): acts upstream of or within, IMP PMID:16227612 | involved in, IBA
- Tlr9 (toll-like receptor 9): involved in, ISS; IEA; ISO
- Tnf (tumor necrosis factor): involved in, ISO
- Tnfrsf4 (tumor necrosis factor receptor superfamily, member 4): acts upstream of, IDA PMID:7749983
- Tnfsf4 (tumor necrosis factor (ligand) superfamily, member 4): acts upstream of, IDA PMID:7749983
- Xbp1 (X-box binding protein 1): involved in, IDA PMID:12612580; ISS; ISO

Genes annotated directly: involved in, IEA; ISO (5):
Stx4a Gpi1 Galnt2 Ephb2 Ptprc

Further genes annotated to more specific terms (28):
6030468B19Rik, Atad5, Cd28, Cd40, Exosc3, Exosc6, Hmces, Ifng, Kmt5b, Kmt5c, Mad2l2, Mlh1, Msh2, Nsd2, Pagr1a, Paxip1, Pms2, Rif1, Shld1, Shld2, Shld3, Stat6, Tbx21, Tfrc, Tgfb1,
Tnfsf13, Trp53bp1, Xcl1

GO term: positive regulation of immunoglobulin production
Any process that activates or increases the frequency, rate, or extent of immunoglobulin production.
Identifier: GO:0002639
Synonyms: up regulation of immunoglobulin production; up-regulation of immunoglobulin production; upregulation of immunoglobulin production
Parent terms: is a regulation of immunoglobulin production; is a positive regulation of production of molecular mediator of immune response
Regulates: positively regulates immunoglobulin production
Child terms with annotated genes: positive regulation of isotype switching (31); positive regulation of immunoglobulin production in mucosal tissue (2)
